Set: aaas
Organism: Homo sapiens
Source: Harmonizome dataset GeneRIF Biological Term Annotations
Set type: biological term
Association: gene-biological term associations from literature-supported statements describing functions of genes
Measurement: association by literature curation
achalasia, adrenocortical insufficiency, alacrimia. The protein encoded by this gene is a member of the WD-repeat family of regulatory proteins and may be involved in normal development of the peripheral and central nervous system. The encoded protein is part of the nuclear pore complex and is anchored there by NDC1. Defects in this gene are a cause of achalasia-addisonianism-alacrima syndrome (AAAS), also called triple-A syndrome or Allgrove syndrome. Two transcript variants encoding different isoforms have been found for this gene. [provided by RefSeq, Mar 2010] (NCBI Entrez Gene Database, 8086)

Genes (5):
AAAS FTH1 IGES IL6 PLA2G2A
